peroxisomal membrane
Homo sapiens, Gene Ontology annotations

The lipid bilayer surrounding a peroxisome.

Identifier: GO:0005778
Synonyms: peroxisome membrane
Parent terms: is a microbody membrane; part of peroxisome
Aspect: cellular component
Evidence codes: EXP inferred from experiment; HDA high-throughput direct assay; IBA biological aspect of ancestor; IDA direct assay; IEA electronic annotation; IMP mutant phenotype; ISS sequence or structural similarity; NAS non-traceable author statement; TAS traceable author statement

Genes annotated directly (53):
- ABCD1 (ATP binding cassette subfamily D member 1): is active in, IBA | located in, IDA (part of skin fibroblast) PMID:10640429; EXP PMID:10777694; IDA PMID:16946495; IDA PMID:17609205; 5 more
- ABCD2 (ATP binding cassette subfamily D member 2): is active in, IBA; IEA | located in, EXP PMID:10329405; EXP PMID:21145416; EXP PMID:29397936; TAS; 1 more
- ABCD3 (ATP binding cassette subfamily D member 3): is active in, IBA | located in, EXP PMID:10704444; EXP PMID:16344115; IDA PMID:17609205; EXP PMID:17761678; 5 more
- ABCD4 (ATP binding cassette subfamily D member 4): is active in, IBA
- ACBD5 (acyl-CoA binding domain containing 5): located in, TAS; IEA
- ACSL1 (acyl-CoA synthetase long chain family member 1): located in, IEA
- ACSL3 (acyl-CoA synthetase long chain family member 3): located in, IEA
- ACSL6 (acyl-CoA synthetase long chain family member 6): located in, IEA
- AGPS (alkylglycerone phosphate synthase): located in, HDA PMID:21525035; ISS; IEA
- ALDH3A2 (aldehyde dehydrogenase 3 family member A2): located in, TAS; IEA
- ATAD1 (ATPase family AAA domain containing 1): located in, HDA PMID:21525035; IDA PMID:24843043; TAS; IEA
- CNOT1 (CCR4-NOT transcription complex subunit 1): located in, HDA PMID:21525035
- DHRS4 (dehydrogenase/reductase 4): located in, IDA PMID:10333503; HDA PMID:21525035
- DHRS7B (dehydrogenase/reductase 7B): located in, TAS; ISS; IEA
- FAR1 (fatty acyl-CoA reductase 1): is active in, IBA | located in, HDA PMID:21525035; IDA PMID:24108123; TAS; IEA
- FAR2 (fatty acyl-CoA reductase 2): is active in, IBA | located in, IDA PMID:24108123; TAS; IEA
- FIS1 (fission, mitochondrial 1): is active in, IBA | located in, IDA PMID:16107562; IDA PMID:17408615; TAS; IEA
- GNPAT (glyceronephosphate O-acyltransferase): is active in, IBA | located in, EXP PMID:15687349; HDA PMID:21525035; TAS; IEA
- HMGCR (3-hydroxy-3-methylglutaryl-CoA reductase): is active in, IBA | located in, IDA PMID:17180682; IEA
- HSD17B4 (hydroxysteroid 17-beta dehydrogenase 4): located in, HDA PMID:21525035
- IMPDH2 (inosine monophosphate dehydrogenase 2): located in, HDA PMID:21525035
- MAP2K2 (mitogen-activated protein kinase kinase 2): located in, HDA PMID:21525035
- MARCHF5 (membrane associated ring-CH-type finger 5): located in, EXP PMID:39423819; IEA
- MAVS (mitochondrial antiviral signaling protein): located in, IDA (part of hepatocyte) PMID:20451243
- MGST1 (microsomal glutathione S-transferase 1): located in, ISS
- MPV17L (MPV17 mitochondrial inner membrane protein like): located in, EXP PMID:16631601; IEA
- NBR1 (NBR1 autophagy cargo receptor): located in, TAS; IEA
- PECR (peroxisomal trans-2-enoyl-CoA reductase): located in, TAS; ISS PMID:10811639
- PEX1 (peroxisomal biogenesis factor 1): is active in, IDA PMID:21362118; IBA | located in, IDA PMID:11439091; EXP PMID:12717447; EXP PMID:16854980; HDA PMID:21525035; 2 more
- PEX10 (peroxisomal biogenesis factor 10): is active in, IDA PMID:12751901; IDA PMID:9090384; IDA PMID:9922452; IBA | located in, HDA PMID:21525035; IDA PMID:9700193; TAS; IEA
- PEX11A (peroxisomal biogenesis factor 11 alpha): is active in, IBA | located in, EXP PMID:20826455; IDA PMID:9714566; IDA PMID:9792670; TAS; 1 more
- PEX11B (peroxisomal biogenesis factor 11 beta): is active in, IBA | located in, EXP PMID:10704444; IDA PMID:14709540; EXP PMID:20826455; IDA PMID:9792670; 3 more
- PEX11G (peroxisomal biogenesis factor 11 gamma): is active in, IBA | located in, IDA PMID:12559946; EXP PMID:20826455; IEA
- PEX12 (peroxisomal biogenesis factor 12): is active in, IDA PMID:12751901; IDA PMID:9922452; IBA | located in, TAS PMID:10562279; HDA PMID:21525035; IDA PMID:9090384; IDA PMID:9354782; 2 more
- PEX13 (peroxisomal biogenesis factor 13): is active in, IDA PMID:19197237; IDA PMID:28765278; IBA | located in, EXP PMID:11390669; IDA PMID:11402059; IDA PMID:16449325; HDA PMID:21525035; 4 more
- PEX14 (peroxisomal biogenesis factor 14): is active in, IDA PMID:19197237; IDA PMID:28765278; IBA | located in, IDA (part of skin fibroblast) PMID:10022913; IDA PMID:11669066; IDA PMID:16449325; IDA PMID:18346465; 5 more
- PEX16 (peroxisomal biogenesis factor 16): is active in, IBA | located in, EXP PMID:11390669; IDA PMID:12223482; HDA PMID:21525035; EXP PMID:21768384; 3 more
- PEX19 (peroxisomal biogenesis factor 19): is active in, IBA | located in, EXP PMID:10051604; EXP PMID:10704444; EXP PMID:15007061; IDA PMID:15713480; 4 more
- PEX2 (peroxisomal biogenesis factor 2): is active in, IBA | located in, IMP PMID:12751901; HDA PMID:21525035; TAS; IEA
- PEX26 (peroxisomal biogenesis factor 26): is active in, IDA PMID:12717447 | located in, EXP PMID:16257970; NAS PMID:35805150; TAS; IEA
- PEX3 (peroxisomal biogenesis factor 3): is active in, IBA | located in, IDA PMID:10430017; EXP PMID:10848631; EXP PMID:11390669; HDA PMID:21525035; 4 more
- PEX5 (peroxisomal biogenesis factor 5): is active in, IBA | located in, HDA PMID:21525035; TAS
- PEX5L (peroxisomal biogenesis factor 5 like): is active in, IBA
- PEX6 (peroxisomal biogenesis factor 6): is active in, IDA PMID:21362118; IBA | located in, EXP PMID:11355018; EXP PMID:12717447; EXP PMID:16854980; NAS PMID:35805150; 1 more
- PNPLA8 (patatin like domain 8, phospholipase A2): located in, IDA PMID:10744668; EXP PMID:15695510; IEA
- PXMP2 (peroxisomal membrane protein 2): is active in, IBA | located in, IDA PMID:11590176; TAS; IEA
- PXMP4 (peroxisomal membrane protein 4): is active in, IBA | located in, IDA PMID:14709540; TAS; IEA; ISS PMID:10366717
- RAB8B (RAB8B, member RAS oncogene family): located in, IDA PMID:18346465
- SLC25A17 (solute carrier family 25 member 17): is active in, IBA | located in, IDA PMID:11121399; IDA PMID:11402059; IDA PMID:14709540; IDA PMID:21153762; 3 more
- SLC27A2 (solute carrier family 27 member 2): is active in, IBA | located in, IDA PMID:10198260; IDA (part of liver; part of skin fibroblast) PMID:10640429; TAS; IEA
- TMEM135 (transmembrane protein 135): is active in, IEA | located in, ISS; IEA
- TRIM37 (tripartite motif containing 37): is active in, IDA PMID:28724525; IBA | located in, EXP PMID:11938494; IEA
- TTC1 (tetratricopeptide repeat domain 1): located in, HDA PMID:21525035

Genes annotated directly: located in, TAS (5):
DECR2, GDAP1, MPV17, PEX7, USP30

Genes annotated directly: located in, ISS; IEA (6):
CAT, SYT7, FNDC5, TMEM35A, PLAAT3, PJVK

Complexes and other annotated entities (2):
- Peroxisomal PEX13-PEX14 docking complex: located in, IDA PMID:37165185
- Peroxisomal receptor export module complex: located in, NAS PMID:35805150
